microRNA set: convergent extension involved in neural plate elongation (GO:0022007)
Species: Mus musculus
Database: miEAA, GO Annotations indirect mature

microRNAs (25):
- mmu-miR-105
- mmu-miR-129-1-3p
- mmu-miR-129-2-3p
- mmu-miR-129-5p
- mmu-miR-150-5p
- mmu-miR-181a-5p
- mmu-miR-223-3p
- mmu-miR-291a-3p
- mmu-miR-294-3p
- mmu-miR-295-3p
- mmu-miR-302a-3p
- mmu-miR-302b-3p
- mmu-miR-302d-3p
- mmu-miR-3108-5p
- mmu-miR-324-3p
- mmu-miR-329-3p
- mmu-miR-335-3p
- mmu-miR-362-3p
- mmu-miR-466f-3p
- mmu-miR-466q
- mmu-miR-467f
- mmu-miR-5125
- mmu-miR-5127
- mmu-miR-669c-3p
- mmu-miR-7b-5p
